# GO0048070 regulation of developmental pigmentation

Organism: Homo sapiens
Source: miEAA, miRWalk GO mature

microRNAs (23):
- hsa-miR-222-3p
- hsa-miR-10b-5p
- hsa-miR-181c-5p
- hsa-miR-494-3p
- hsa-miR-340-5p
- hsa-miR-146b-5p
- hsa-miR-186-5p
- hsa-miR-19a-3p
- hsa-miR-19b-3p
- hsa-let-7a-5p
- hsa-miR-25-3p
- hsa-miR-32-5p
- hsa-miR-18a-5p
- hsa-miR-98-5p
- hsa-miR-20a-5p
- hsa-miR-24-3p
- hsa-miR-195-5p
- hsa-miR-26b-5p
- hsa-miR-375-3p
- hsa-miR-335-5p
- hsa-miR-221-3p
- hsa-miR-181a-5p
- hsa-miR-17-5p
